B cell, Colon, Colon Cancer
Homo sapiens, CellMarker 2.0

Cell Ontology: CL:0000236
Papers: Colorectal Cancer-Associated Immune Exhaustion Involves T and B Lymphocytes and Conventional NK Cells and Correlates With a Shorter Overall Survival. Frontiers in immunology 2022 (PMID 34975867)
Tissue: Colon
Condition: Colon Cancer

Marker genes (3):
- CD19 (CD19 molecule): experiment (PMID 34975867)
- CD79A (CD79a molecule): experiment (PMID 34975867)
- MS4A1 (membrane spanning 4-domains A1): reported as CD20; experiment (PMID 34975867)
